ketotifen
Homo sapiens, DSigDB

Evidence: approved drug, ChEMBL activity

Targets (2):
- CYP2D6 (cytochrome P450 family 2 subfamily D member 6 (gene/pseudogene)): AC50 5011.87 nM; Potency 5011.9 nM; Potency 3162.3 nM; Potency 7943.3 nM
- DRD1 (dopamine receptor D1): Potency 1995.3 nM
